positive regulation of thyroid hormone receptor signaling pathway
Macaca mulatta, Gene Ontology annotations

Any process that increases the frequency, rate or extent of thyroid hormone mediated signaling pathway.

Identifier: GO:0002157
Synonyms: positive regulation of thyroid hormone mediated signaling pathway; positive regulation of thyroid hormone mediated signalling pathway
Parent terms: is a regulation of thyroid hormone receptor signaling pathway; is a positive regulation of intracellular signal transduction
Regulates: positively regulates thyroid hormone receptor signaling pathway
Aspect: biological process
Evidence codes: IEA electronic annotation

Genes annotated directly (3):
- RXRA (retinoid X receptor alpha): involved in, IEA
- THRA (thyroid hormone receptor alpha): involved in, IEA
- THRB (thyroid hormone receptor beta): involved in, IEA
